Relations of Homo sapiens PGAP2 in curated interaction databases, through Pathway Commons

PGAP2 interacts with AMIGO1 (IntAct/BioGRID) [PMID 32296183]; ARL13B (IntAct/BioGRID) [PMID 32296183]; BIK (IntAct/BioGRID) [PMID 32296183]; BRICD5 (BioGRID) [PMID 33961781]; CD79A (IntAct/BioGRID) [PMID 32296183]; CFAP298 (IntAct/BioGRID) [PMID 26496610]; CFTR (IntAct) [PMID 35156780]; CGRRF1 (IntAct/BioGRID) [PMID 32296183]; CISD2 (IntAct/BioGRID) [PMID 32296183]; CLDN7 (IntAct/BioGRID) [PMID 32296183]; CLSTN3 (IntAct/BioGRID) [PMID 32296183]; COMT (IntAct/BioGRID) [PMID 32296183]; CPLX4 (IntAct/BioGRID) [PMID 32296183]; CREB3L1 (IntAct/BioGRID) [PMID 26871637, 32296183]; CYSRT1 (IntAct/BioGRID) [PMID 32296183]; ERGIC3 (IntAct/BioGRID) [PMID 32296183]; F11R (IntAct/BioGRID) [PMID 32296183]; FAM209A (IntAct/BioGRID) [PMID 32296183]; FNDC9 (IntAct/BioGRID) [PMID 32296183]; FTO (BioGRID) [PMID 33961781]; GJA5 (IntAct/BioGRID) [PMID 32296183]; GJA8 (IntAct/BioGRID) [PMID 32296183]; GJB5 (IntAct/BioGRID) [PMID 32296183]; GPR152 (IntAct/BioGRID) [PMID 32296183]; GPX8 (IntAct/BioGRID) [PMID 32296183].
PGAP2 interacts with KASH5 (IntAct/BioGRID) [PMID 32296183]; KRTAP10-3 (BioGRID) [PMID 25416956]; KRTAP10-9 (IntAct/BioGRID) [PMID 25416956]; LRRC4C (IntAct/BioGRID) [PMID 32296183]; MESD (BioGRID) [PMID 33961781]; OSTF1 (BioGRID) [PMID 33961781]; PBK (BioGRID) [PMID 33961781]; PDZK1IP1 (IntAct/BioGRID) [PMID 32296183]; PFKFB2 (IntAct/BioGRID) [PMID 26496610]; PPME1 (BioGRID) [PMID 33961781]; SSMEM1 (IntAct/BioGRID) [PMID 32296183]; STX1A (IntAct/BioGRID) [PMID 32296183]; TMEM52B (IntAct/BioGRID) [PMID 32296183]; TMEM9 (IntAct/BioGRID) [PMID 32296183]; TMPRSS2 (IntAct/BioGRID) [PMID 32296183]; UBE2R2 (BioGRID) [PMID 33961781]; UBLCP1 (BioGRID) [PMID 33961781].